Organism: Homo sapiens
Source: CellMarker 2.0
Tissue: Synovial fluid
Condition: normal

Marker genes (4):
- CD44 (CD44 molecule (IN blood group)): experiment (PMID 25003199)
- THY1 (Thy-1 cell surface antigen): reported as CD90; experiment (PMID 25003199, 29068101)
- ENG (endoglin): experiment (PMID 25003199)
- NT5E (5'-nucleotidase ecto): reported as CD73; experiment (PMID 25003199)

Cell type: Mesenchymal stem cell, Synovial fluid
Cell Ontology: CL:0000134
Papers: Synovium fragment-derived cells exhibit characteristics similar to those of dissociated multipotent cells in synovial fluid of the temporomandibular joint. PloS one 2014 (PMID 25003199) | Isolation and characterization of human mesenchymal stem cells derived from synovial fluid by magnetic-activated cell sorting (MACS). Cell biology international 2017 (PMID 29068101)
